uterus development
Mus musculus, Gene Ontology annotations

The reproductive developmental process whose specific outcome is the progression of the uterus over time, from its formation to the mature structure.

Identifier: GO:0060065
Parent terms: is a animal organ development; is a reproductive structure development
Child terms with annotated genes: uterine epithelium development (3); uterus morphogenesis (6)
Aspect: biological process
Evidence codes: IDA direct assay; IEA electronic annotation; IGI genetic interaction; IMP mutant phenotype

Genes annotated directly (25):
- Antxr2 (anthrax toxin receptor 2): acts upstream of or within, IGI with Antxr2 PMID:28604699; IMP PMID:28604699
- Cdkn1c (cyclin dependent kinase inhibitor 1C): acts upstream of or within, IMP PMID:19276117
- Cited2 (Cbp/p300-interacting transactivator, with Glu/Asp-rich carboxy-terminal domain, 2): acts upstream of or within, IMP PMID:25976672
- Col6a1 (collagen, type VI, alpha 1): acts upstream of or within, IGI with Col6a1 PMID:28604699
- Cyp19a1 (cytochrome P450, family 19, subfamily a, polypeptide 1): acts upstream of or within, IMP PMID:9618522
- Errfi1 (ERBB receptor feedback inhibitor 1): acts upstream of or within, IMP PMID:17987665; IMP PMID:19439667
- Esr1 (estrogen receptor 1 (alpha)): acts upstream of or within, IGI with Esr2 (results in development of uterus) PMID:10976058 | involved in, IEA
- Esr2 (estrogen receptor 2 (beta)): acts upstream of or within, IGI with Esr1 (results in development of uterus) PMID:10976058 | involved in, IEA
- Foxl2 (forkhead box L2): acts upstream of or within, IGI with Smad4 PMID:24739304
- Fshr (follicle stimulating hormone receptor): acts upstream of or within, IMP (results in development of uterus) PMID:10803590
- Gata3 (GATA binding protein 3): involved in, IMP PMID:19112489
- Greb1l (growth regulation by estrogen in breast cancer-like): acts upstream of or within, IMP PMID:29100091
- Hoxa10 (homeobox A10): acts upstream of or within, IGI with Hoxa10 PMID:23760953; IGI with Hoxa9 PMID:23760953
- Hoxa11 (homeobox A11): acts upstream of or within, IGI with Hoxa10 PMID:23760953; IGI with Hoxa9 PMID:23760953; IMP PMID:7789268
- Hoxa9 (homeobox A9): acts upstream of or within, IGI with Hoxa10 PMID:23760953; IGI with Hoxa11 PMID:23760953
- Itih5 (inter-alpha-trypsin inhibitor, heavy chain 5): acts upstream of or within, IDA PMID:23539898
- Lhcgr (luteinizing hormone/choriogonadotropin receptor): acts upstream of or within, IMP (results in development of uterus) PMID:11145748
- Lhx1 (LIM homeobox protein 1): involved in, IMP PMID:14695376
- Myocd (myocardin): acts upstream of or within, IMP (results in development of myometrium) PMID:21357509
- Rbp4 (retinol binding protein 4, plasma): involved in, IMP PMID:15994349
- Smad4 (SMAD family member 4): acts upstream of or within, IGI with Foxl2 PMID:24739304
- Src (src proto-oncogene, non-receptor tyrosine kinase): acts upstream of or within, IMP (results in development of uterus) PMID:16007215
- Tgfb2 (transforming growth factor, beta 2): involved in, IMP PMID:9217007
- Wnt5a (WNT family member 5A): acts upstream of or within, IMP (results in development of uterine gland) PMID:15073149
- Wnt7a (WNT family member 7A): acts upstream of or within, IMP PMID:15070830; IMP (results in development of uterine gland) PMID:15073149

Further genes annotated to more specific terms (6):
Ash1l, Cdh1, Kdm5b, Nipbl, Stra6, Wnt9b
